Phenotype: meiotic sister chromatid cohesion
Species: Danio rerio
Database: ZFIN single-gene phenotypes, by affected structure or process
Description: The cell cycle process in which sister chromatids of a replicated chromosome are joined along the entire length of the chromosome during meiosis.
Identifier: GO:0051177
Parent terms: is a sister chromatid cohesion
Child terms with annotated genes: meiosis II sister chromatid cohesion (1)
Aspect: biological process

Genes whose perturbation gives this phenotype (1):
- spo11 (SPO11 initiator of meiotic double stranded breaks): (process quality) spo11<uc73/uc73> (AB) ZDB-PUB-190118-6

Further genes annotated to more specific terms (1):
birc5b
